POLK (Homo sapiens): relations recorded in MSigDB transcription factor motif sets

POLK has its expression controlled by MTF1; OR5I1; STAT5B; TCF3; YY1.